PMC3251560__F8
Homo sapiens, Harmonizome dataset PFOCR Pathway Figure Associations 2023

Class IA PI3Kinase Regulatory Subunit, p85A, Mediates Mast Cell Development through Regulation of Growth and Survival Related Genes (Pathway Figure Optical Character Recognition, )

Study: PMC3251560
Link: https://pfocr.wikipathways.org/figures/PMC3251560__F8.html
Set type: pathway

Genes (8):
- ADRM1 (ADRM1 26S proteasome ubiquitin receptor)
- CBX4 (chromobox 4)
- MAGI1 (membrane associated guanylate kinase, WW and PDZ domain containing 1)
- MALL (mal, T cell differentiation protein like)
- PCGF2 (polycomb group ring finger 2)
- SLC1A1 (solute carrier family 1 member 1)
- TUBB3 (tubulin beta 3 class III)
- TUBG1 (tubulin gamma 1)
